Transcription factor: ELF5 (E74 like ETS transcription factor 5)
Species: Homo sapiens
Database: ChEA3 tissue library, lung
Content: genes co-expressed with the factor in samples of this tissue

Co-expressed genes (300):
PPP1R1B, PRR27, NPY1R, AQP5, SOX10, SPTSSB, OXGR1, PRLR, CLDN10, FOXC1, PRELID3BP4, FDCSP, GLP1R, OR7E156P, EPHB3, FAM3D, CREB3L4, ROPN1B, ERBB3, CLPSL1, EHF, RP11-276H19.4, GRHL1, NDRG2, ROPN1,
VTCN1, ELAPOR1, SOX8, TDRD5, SLC5A8, CALML5, KRTAP21-1, CD24, SFRP1, PPP1R1A, TTYH1, BNIP3P33, CD164, BARX2, RGL2, LMO4, HOXC12, PROM1, KCNN4, ALDH9A1, DTNB, SLC12A2, C6orf141, GLYR1, NET1,
OR7E140P, KCNS1, CES5AP1, DSP, OTX1, GABRR1, KRT33A, DSC2, PADI2, PALMD, CHRM3, SLC14A1, DDR1, ODAM, GSTA3, UBN1, SLC4A11, SPDEF, CRACR2B, OR7E149P, ATP6V0A4, BASP1P1, CRISPLD1, AP000344.4, PPM1L,
VSIG10L, MELTF, PHB1P4, MTMR12, IL17RC, SLC5A1, OR2B8, KRT23, OR7E110P, NPY5R, ATL2, IL17RE, TMEM123, CILK1, RTN4RL1, FAIM2, MIA, CEACAM1, PAIP1, ATP1A1, EPCAM, ARFGAP3, ALDH3B2, ZPLD1, DZIP1,
AP000350.8, ITGA9, OR7E155P, RP11-666A20.3, IL17RD, OR7E115P, TLX1, CPAMD8, HOXC13, KCNK5, VANGL2, CSN2, PLEKHB1, NECTIN4, RP11-459D22.1, ITGA6, ALDH5A1, BEND7, PRSS8, SMTNL2, HEBP2, MANSC1, LHFPL1, PABPC1L2B, SERP1,
CHRM1, GSTA4, COL9A3, ARFGEF3, PERP, PPY2P, OGFRL1, ZNF679, GJB6, PDCD4, ACSS3, SIRAL2, SOX13, SELENOV, WWP2, RP11-640I15.2, TRIL, KRTAP5-10, COMMD2, ZIC4, PTH2R, PTK7, GNG7, SERTAD4, GMDS,
ETV6, S100B, QPCT, RGS7BP, PLCH1, RPS29P2, S100A1, GALNT13, CCDC160, ZIC1, CMTR1, PRKD3, DEPTOR, RP11-574M7.2, AMOT, RP11-674E16.1, PIAS3, OR5G3, TOMM20, EIF2A, GGT6, VPS52, PABPC1, FAM8A1, NMRAL1,
GNAS, MMUT, RASGEF1C, SYT7, ATF6B, RPS6, MIMS2, RP11-439I14.1, RAVER2, ZKSCAN1, SLC60A1, ZNF704, LMBRD1, SLC26A2, PPP2R5A, RAB3D, CLDN8, MBOAT1, MAPK13, MIA-RAB4B, FZD7, EPHA7, TMEM8B, HMGB3P24, CTD-3116E22.6,
KRTCAP3, SLC11A2, GDPD5, OR13E1P, HIP1R, AC254560.1, RXRB, ZNF33A, CARMIL1, CD46, AUTS2, DDAH2, HOXC11, ARHGEF37, PDE9A, AJAP1, TFCP2L1, TBC1D4, KCNAB1, KANK1, ROGDI, TMTC4, CHDH, RP11-295D4.7, PRP4K,
OR7E136P, TM9SF2, SHISA3, ELOCP28, SVOPL, AC004004.2, NFIX, C6orf89, AC019185.2, BMI1, KRT6B, ARMCX2, RP11-347H15.1, SEMA4A, CLSTN1, PBX2, PCMTD2, LRRC74A, PYROXD2, GK5, RP11-803B1.2, OXR1, DTX4, ZKSCAN8, TMEM63A,
ST8SIA2, HPS4, SPACA4, TMPRSS5, BCL11A, PHF10, CTNNB1, PUM2, KB-1269D1.8, UBXN4, TNFRSF19, DHTKD1, HID1, RNF141, ANKRD18EP, MPZL1, SLC28A3, MTCYBP21, OSBPL1A, ZNF514, ITGA10, C21orf140, MNMIP1, PPL, RANBP9,
CAMSAP3, B3GALNT1, LRRC75B, SOSTDC1, PPP1R13B, EPHB4, AC072052.7, NLGN4X, WAC, RP1-152L7.5, ILRUN, CHD3, REPS1, HMGCS1, ATAT1, AMIGO1, HRCT1, ID4, ITPRID2, AZGP1P1, RTL10, RP11-347H15.2, PTTG1IP, GFRA3, ZNF135
